Compound: PD228458
Species: Homo sapiens
Database: Probes & Drugs

Targets (51):
- ABL1 (ABL proto-oncogene 1, non-receptor tyrosine kinase): biochemical pActivity 4.8
- ACVR1 (activin A receptor type 1): biochemical pActivity 4.6
- ALK (ALK receptor tyrosine kinase): biochemical pActivity 4.2
- AURKA (aurora kinase A): biochemical pActivity 5.0
- AURKB (aurora kinase B): biochemical pActivity 5.3
- BTK (Bruton tyrosine kinase): biochemical pActivity 4.2
- CAMK1D (calcium/calmodulin dependent protein kinase ID): biochemical pActivity 4.2
- CDK5 (cyclin dependent kinase 5): biochemical pActivity 7.3
- CDK7 (cyclin dependent kinase 7): biochemical pActivity 4.9
- CDK8 (cyclin dependent kinase 8): biochemical pActivity 5.1
- CDK9 (cyclin dependent kinase 9): biochemical pActivity 4.9
- CLK2 (CDC like kinase 2): biochemical pActivity 4.6
- CLK4 (CDC like kinase 4): biochemical pActivity 5.9
- CSNK1A1 (casein kinase 1 alpha 1): biochemical pActivity 5.2
- DAPK3 (death associated protein kinase 3): biochemical pActivity 4.9
- DYRK1A (dual specificity tyrosine phosphorylation regulated kinase 1A): biochemical pActivity 5.4
- DYRK1B (dual specificity tyrosine phosphorylation regulated kinase 1B): biochemical pActivity 5.0
- FGFR1 (fibroblast growth factor receptor 1): biochemical pActivity 4.3
- FLT1 (fms related receptor tyrosine kinase 1): biochemical pActivity 5.0
- FYN (FYN proto-oncogene, Src family tyrosine kinase): biochemical pActivity 4.0
- GRK5 (G protein-coupled receptor kinase 5): biochemical pActivity 4.8
- GSK3A (glycogen synthase kinase 3 alpha): biochemical pActivity 4.2
- GSK3B (glycogen synthase kinase 3 beta): biochemical pActivity 4.2
- IKBKE (inhibitor of nuclear factor kappa B kinase subunit epsilon): biochemical pActivity 4.4
- JAK2 (Janus kinase 2): biochemical pActivity 4.1
- KDR (kinase insert domain receptor): biochemical pActivity 4.7
- LRRK2 (leucine rich repeat kinase 2): biochemical pActivity 5.4
- LTK (leukocyte receptor tyrosine kinase): biochemical pActivity 5.1
- MAP2K1 (mitogen-activated protein kinase kinase 1): biochemical pActivity 4.3
- MAP2K2 (mitogen-activated protein kinase kinase 2): biochemical pActivity 4.3
- MAP4K2 (mitogen-activated protein kinase kinase kinase kinase 2): biochemical pActivity 4.9
- MAP4K4 (mitogen-activated protein kinase kinase kinase kinase 4): biochemical pActivity 4.3
- MET (MET proto-oncogene, receptor tyrosine kinase): biochemical pActivity 4.7
- MST1R (macrophage stimulating 1 receptor): biochemical pActivity 4.2
- NTRK1 (neurotrophic receptor tyrosine kinase 1): biochemical pActivity 4.2
- PAK4 (p21 (RAC1) activated kinase 4): biochemical pActivity 4.4
- PDGFRA (platelet derived growth factor receptor alpha): biochemical pActivity 5.3
- PDGFRB (platelet derived growth factor receptor beta): biochemical pActivity 4.5
- PIM1 (Pim-1 proto-oncogene, serine/threonine kinase): biochemical pActivity 4.6
- PRKAA1 (protein kinase AMP-activated catalytic subunit alpha 1): biochemical pActivity 4.6
- PRKCQ (protein kinase C theta): biochemical pActivity 4.5
- PRKD3 (protein kinase D3): biochemical pActivity 4.7
- PRKX (protein kinase cAMP-dependent X-linked catalytic subunit): biochemical pActivity 4.9
- PTK2 (protein tyrosine kinase 2): biochemical pActivity 4.5
- RET (ret proto-oncogene): biochemical pActivity 4.5
- ROCK1 (Rho associated coiled-coil containing protein kinase 1): biochemical pActivity 4.3
- RPS6KA3 (ribosomal protein S6 kinase A3): biochemical pActivity 4.5
- TAOK1 (TAO kinase 1): biochemical pActivity 4.9
- TBK1 (TANK binding kinase 1): biochemical pActivity 4.1
- TNK2 (tyrosine kinase non receptor 2): biochemical pActivity 4.3
- TYRO3 (TYRO3 protein tyrosine kinase): biochemical pActivity 4.5
